# metathoracic pleurum

Organism: Drosophila melanogaster
Source: FlyBase phenotype annotations (phenotypic class, or the anatomical structure affected)

Any pleurum (FBbt:00004553) that is part of some metathoracic segment (FBbt:00000019).

Genes whose perturbation gives this phenotype (1):
- Ubx (Ultrabithorax): Ubx<HC71-1.HC166D.Del.Rec> PMID:10952896

Further genes annotated to more specific terms (1):
- tsh (teashirt)

Identifier: FBbt:00004625
Synonyms: metapleurum
Parent terms: is a pleurum; part of adult ventral external metathorax
Child terms with annotated genes: haltere sclerite (1)
